Organism: Saccharomyces cerevisiae S288C
Source: Gene Ontology annotations
Aspect: molecular function
Evidence codes: IDA direct assay; IEA electronic annotation; IMP mutant phenotype

Genes annotated directly (1):
- PCS60 (Pcs60p): enables, IDA PMID:24291261; IMP PMID:24291261; IEA

GO term: oxalate-CoA ligase activity
Catalysis of the reaction: ATP + CoA + oxalate = AMP + diphosphate + H+ + oxalyl-CoA.
Identifier: GO:0050203
Parent terms: is a CoA-ligase activity
